GO term: diadenosine hexaphosphate catabolic process
Species: Mus musculus
Database: Gene Ontology annotations
Description: The chemical reactions and pathways resulting in the breakdown of diadenosine hexaphosphate.
Identifier: GO:1901909
Synonyms: diadenosine hexaphosphate catabolism; diadenosyl hexaphosphate breakdown; diadenosyl hexaphosphate catabolic process; diadenosyl hexaphosphate catabolism; diadenosyl hexaphosphate degradation
Parent terms: is a diadenosine polyphosphate catabolic process
Aspect: biological process
Evidence codes: IBA biological aspect of ancestor; IEA electronic annotation; ISO sequence orthology

Genes annotated directly (4):
- Nudt10 (nudix hydrolase 10): involved in, IBA
- Nudt11 (nudix hydrolase 11): involved in, IBA
- Nudt3 (nudix hydrolase 3): involved in, IBA; IEA; ISO
- Nudt4 (nudix hydrolase 4): involved in, IBA
